KAT2B (Homo sapiens): relations recorded in curated interaction databases

KAT2B interacts with ACLY (BioGRID) [PMID 23932781]; ACTB (BioGRID) [PMID 18710935]; ACTN1 (BIND/BioGRID/HPRD) [PMID 15604093]; ACTN2 (BIND/BioGRID/HPRD) [PMID 15604093]; ADIPOQ (BIND) [PMID 15616580]; AK6 (HPRD) [PMID 9674425, 11564863, 12601814]; AKT1 (IntAct/BioGRID) [PMID 21775285]; AR (BioGRID/HPRD) [PMID 10779504, 11328859]; ARHGDIA (BioGRID) [PMID 26719334]; ARPC4 (BIND) [PMID 15616580]; ATF4 (IntAct/BioGRID) [PMID 17301242, 17726049]; ATXN3 (BioGRID) [PMID 12297501]; ATXN7 (IntAct/BioGRID) [PMID 24981860]; ATXN7L2 (BioGRID) [PMID 24981860, 31753913]; ATXN7L3 (IntAct/BioGRID) [PMID 24981860, 26186194, 28514442, 31753913, 33961781]; BCAS3 (BioGRID) [PMID 17505058]; BCAS4 (BioGRID) [PMID 17505058]; BMAL1 (BioGRID) [PMID 14645221]; BRCA2 (BioGRID/HPRD) [PMID 9824164, 12815053, 28985013]; BRD4 (IntAct) [PMID 11744716]; BUB1B (IntAct/BioGRID) [PMID 19407811, 24825348]; CARM1 (BioGRID) [PMID 20213728]; CCAR2 (BioGRID) [PMID 24126058]; CCDC134 (BioGRID) [PMID 22644376]; CCDC14 (BIND) [PMID 15616580].
KAT2B interacts with CCNA2 (BioGRID) [PMID 19483727]; CCND1 (BioGRID/HPRD) [PMID 10318892, 11328859]; CCNT1 (IntAct/BioGRID) [PMID 12486002, 21220424]; CDC25B (BioGRID/HPRD) [PMID 11689696]; CDCA4 (BioGRID) [PMID 17141982]; CDK2 (BioGRID) [PMID 19773423]; CDK8 (IntAct/BioGRID) [PMID 9710619, 29568061]; CDK9 (IntAct) [PMID 21098020]; CDKN1A (BIND/BioGRID) [PMID 15897882, 22995475]; CDKN1B (BioGRID) [PMID 22547391]; CDKN2A (BioGRID) [PMID 28042499]; CDT1 (BioGRID) [PMID 19276081]; CEBPB (BioGRID) [PMID 17301242]; CEP250 (BIND/BioGRID) [PMID 15604093]; CHEK2 (BioGRID) [PMID 19176998]; CIITA (BioGRID/HPRD) [PMID 11046145, 28286521]; CLASP2 (BIND) [PMID 15616580]; CLOCK (BioGRID) [PMID 14645221]; CREBBP (IntAct/BioGRID/HPRD) [PMID 8684459, 9445475, 9659901, 9687513, 9710619, 11864601]; CSNK2A1 (BioGRID) [PMID 35271311]; CTBP1 (BIND/BioGRID/HPRD) [PMID 9824164, 15834423, 16122695]; CTBP2 (BioGRID) [PMID 20363750, 30585266]; CTDSPL (BIND) [PMID 15616580]; CTNNB1 (BioGRID) [PMID 18987336]; CTNND2 (BioGRID) [PMID 30833716].
KAT2B interacts with CUX1 (BioGRID/HPRD) [PMID 10852958]; DACH2 (HPRD) [PMID 16917507]; DDB2 (HPRD) [PMID 11564863]; DDX17 (BioGRID) [PMID 17226766]; DEK (BioGRID) [PMID 15987677]; DNMT1 (IntAct) [PMID 21947282]; DR1 (BioGRID) [PMID 18838386, 24981860, 33961781]; E2F1 (IntAct/BioGRID) [PMID 15123636, 19188449, 23001041, 24112038, 24502362, 35140242]; EDC4 (BioGRID) [PMID 24981860]; EHMT2 (IntAct/BioGRID) [PMID 24492005]; EIF5A (IntAct) [PMID 22771473]; ELF1 (IntAct/BioGRID) [PMID 35140242]; ELF4 (IntAct/BioGRID) [PMID 35140242]; ENY2 (BioGRID) [PMID 24981860, 31753913]; EP300 (IntAct/BioGRID/HPRD) [PMID 8684459, 9267036, 9659901, 12419806, 12888487, 20870727 and 3 more]; EPHA3 (BIND) [PMID 15616580]; ERCC6 (BioGRID) [PMID 23667505]; ESRRA (BioGRID) [PMID 20484414]; ETS1 (BioGRID) [PMID 18443043]; ETV1 (BioGRID/HPRD) [PMID 12917345]; ETV6 (BioGRID) [PMID 28158851]; EXO1 (BioGRID) [PMID 32966758]; EZH2 (BioGRID) [PMID 25800736]; FHIT (BIND) [PMID 15616580]; FLI1 (BioGRID) [PMID 17884818, 19158279].
KAT2B interacts with FOXP1 (BioGRID) [PMID 28158851]; FZR1 (BioGRID) [PMID 33306668]; GAP43 (BIND) [PMID 15616580]; GATAD2A (IntAct/HPRD) [PMID 16415179]; GATAD2B (IntAct/HPRD) [PMID 16415179]; GLI1 (BioGRID) [PMID 23943798, 24739390, 31278361]; GOLGA6B (BIND) [PMID 15604093]; H1-1 (BioGRID) [PMID 9744860, 10891493]; H1-5 (BioGRID) [PMID 10373431]; H2AC20 (BioGRID) [PMID 8684459]; H2AC4 (BioGRID) [PMID 10891493, 11830591, 12813456]; H2AC8 (BioGRID) [PMID 10891493, 11830591, 12813456]; H2AX (IntAct/BioGRID) [PMID 20224553]; H2BC21 (BioGRID) [PMID 8684459]; H2BC3 (BioGRID) [PMID 10891493, 11830591, 31753913]; H3-3A (BIND/BioGRID/HPRD) [PMID 15616580, 20651253, 28300060]; H3-3B (BIND/BioGRID/HPRD) [PMID 15616580, 20651253, 28300060]; H3-4 (BioGRID) [PMID 8684459, 11163245]; H3C1 (BioGRID) [PMID 10545121, 10891493, 11830591, 14752096, 15005629, 15611041 and 6 more]; H3C10 (BioGRID) [PMID 10545121, 10891493, 11830591, 14752096, 15005629, 15611041 and 6 more]; H3C11 (BioGRID) [PMID 10545121, 10891493, 11830591, 14752096, 15005629, 15611041 and 6 more]; H3C12 (BioGRID) [PMID 10545121, 10891493, 11830591, 14752096, 15005629, 15611041 and 6 more]; H3C13 (BioGRID) [PMID 11818576, 22100137]; H3C14 (BioGRID) [PMID 11818576, 22100137]; H3C15 (BioGRID) [PMID 11818576, 22100137].
KAT2B interacts with H3C2 (BioGRID) [PMID 10545121, 10891493, 11830591, 14752096, 15005629, 15611041 and 6 more]; H3C3 (BioGRID) [PMID 10545121, 10891493, 11830591, 14752096, 15005629, 15611041 and 6 more]; H3C4 (BioGRID) [PMID 10545121, 10891493, 11830591, 14752096, 15005629, 15611041 and 6 more]; H3C6 (BioGRID) [PMID 10545121, 10891493, 11830591, 14752096, 15005629, 15611041 and 6 more]; H3C7 (BioGRID) [PMID 10545121, 10891493, 11830591, 14752096, 15005629, 15611041 and 6 more]; H3C8 (BioGRID) [PMID 10545121, 10891493, 11830591, 14752096, 15005629, 15611041 and 6 more]; H4C1 (BIND/BioGRID) [PMID 8684459, 10777601, 10891493, 10958685, 11163245, 11818576 and 11 more]; H4C11 (BIND/BioGRID) [PMID 8684459, 10777601, 10891493, 10958685, 11163245, 11818576 and 11 more]; H4C12 (BIND/BioGRID) [PMID 8684459, 10777601, 10891493, 10958685, 11163245, 11818576 and 11 more]; H4C13 (BIND/BioGRID) [PMID 8684459, 10777601, 10891493, 10958685, 11163245, 11818576 and 11 more]; H4C14 (BIND/BioGRID) [PMID 8684459, 10777601, 10891493, 10958685, 11163245, 11818576 and 11 more]; H4C15 (BIND/BioGRID) [PMID 8684459, 10777601, 10891493, 10958685, 11163245, 11818576 and 11 more]; H4C16 (BIND/BioGRID) [PMID 8684459, 10777601, 10891493, 10958685, 11163245, 11818576 and 11 more]; H4C2 (BIND/BioGRID) [PMID 8684459, 10777601, 10891493, 10958685, 11163245, 11818576 and 11 more]; H4C3 (BIND/BioGRID) [PMID 8684459, 10777601, 10891493, 10958685, 11163245, 11818576 and 11 more]; H4C4 (BIND/BioGRID) [PMID 8684459, 10777601, 10891493, 10958685, 11163245, 11818576 and 11 more]; H4C5 (BIND/BioGRID) [PMID 8684459, 10777601, 10891493, 10958685, 11163245, 11818576 and 11 more]; H4C6 (BIND/BioGRID) [PMID 8684459, 10777601, 10891493, 10958685, 11163245, 11818576 and 11 more]; H4C8 (BIND/BioGRID) [PMID 8684459, 10777601, 10891493, 10958685, 11163245, 11818576 and 11 more]; H4C9 (BIND/BioGRID) [PMID 8684459, 10777601, 10891493, 10958685, 11163245, 11818576 and 11 more]; HDAC3 (BioGRID) [PMID 17158926]; HDAC6 (IntAct) [PMID 21220424]; HESX1 (BIND) [PMID 15616580]; HIF1A (IntAct/BioGRID) [PMID 16543236, 20620956, 21148070, 22908229]; HIPK2 (HPRD) [PMID 16917507].
KAT2B interacts with HMGA1 (BioGRID) [PMID 9809067]; HMGA2 (BioGRID) [PMID 32313942]; HMGN2 (BioGRID/HPRD) [PMID 10207070]; HNF1A (BioGRID/HPRD) [PMID 10777539]; HNF4A (IntAct/BioGRID) [PMID 35140242]; HNRNPD (BioGRID) [PMID 15834135]; HNRNPU (BioGRID) [PMID 18710935]; HOXA10 (BioGRID) [PMID 24037888]; HOXB9 (BioGRID) [PMID 27613418]; HSD11B2 (BioGRID) [PMID 12878208]; HSPA4 (BioGRID) [PMID 16582966]; HTT (BioGRID) [PMID 11607033]; IKZF5 (IntAct/BioGRID) [PMID 28514442, 33961781]; ING1 (BioGRID/HPRD) [PMID 12015309]; IRF1 (BioGRID/HPRD) [PMID 10022868, 23670564]; IRF2 (BioGRID/HPRD) [PMID 10022868, 11304541]; IRF5 (BioGRID) [PMID 20935208]; IRF7 (BioGRID/HPRD) [PMID 12374802]; JDP2 (HPRD) [PMID 12101239]; JUN (BioGRID) [PMID 18443043]; KAT14 (BioGRID) [PMID 24981860, 33961781]; KAT2A (IntAct/BioGRID/HPRD) [PMID 10373431, 24981860]; KCNAB1 (BIND) [PMID 15616580]; KIF11 (BioGRID) [PMID 17707232]; KLF10 (IntAct/BioGRID) [PMID 24944246].
KAT2B interacts with KLF12 (IntAct/BioGRID) [PMID 35140242]; KLF13 (BioGRID/HPRD) [PMID 11748222, 12758070]; KLF15 (BioGRID) [PMID 18586263]; KLF2 (IntAct/DIP/BioGRID) [PMID 16617118]; KLF3 (IntAct/BioGRID) [PMID 35140242]; KLF6 (IntAct/BioGRID) [PMID 35140242]; KLF8 (IntAct/BioGRID) [PMID 20107328, 35140242]; LHX1 (IntAct/BioGRID) [PMID 35140242]; LIN28B (BioGRID) [PMID 29301498]; LMNA (BioGRID) [PMID 32698523]; LTF (BIND) [PMID 15616580]; MAFA (BioGRID) [PMID 26180087]; MAFB (BioGRID) [PMID 26180087]; MAGEA10 (IntAct/BioGRID) [PMID 26186194, 28514442, 33961781]; MANF (BIND) [PMID 15616580]; MAPK14 (BioGRID) [PMID 21444723]; MAPKAPK3 (BIND) [PMID 15616580]; MAPRE1 (BioGRID) [PMID 23001180]; MBIP (IntAct/BioGRID) [PMID 18838386, 24981860, 26186194, 28514442, 33961781]; MCL1 (BioGRID) [PMID 34758305]; MCM2 (IntAct) [PMID 16322561, 16415179]; MDFIC (IntAct) [PMID 21220424]; MDM2 (BioGRID/HPRD) [PMID 12068014, 14769800, 21060154, 28286521, 32404984]; MECOM (BioGRID/HPRD) [PMID 11568182, 20363750]; MED21 (BioGRID) [PMID 9710619].
KAT2B interacts with MED23 (IntAct/BioGRID) [PMID 25281560]; MEF2D (BioGRID) [PMID 17158926]; MKRN2 (BIND) [PMID 15616580]; MLH1 (BIND) [PMID 15616580]; MME (BIND) [PMID 15616580]; MRE11 (BioGRID) [PMID 32966758]; MRFAP1 (BIND) [PMID 15604093]; MYB (BioGRID) [PMID 20364308]; MYC (IntAct/BioGRID) [PMID 15572685, 35140242]; MYCN (BioGRID) [PMID 35013218]; MYO1C (BioGRID) [PMID 23555303]; MYOD1 (IntAct/BioGRID/HPRD) [PMID 9659901, 10944526, 12887892, 17468105, 17964260, 20364308 and 1 more]; MYSM1 (BioGRID) [PMID 17707232]; N4BP3 (BioGRID) [PMID 35848906]; NAP1L1 (IntAct) [PMID 21220424]; NCOA1 (BioGRID/HPRD) [PMID 9223281, 9296499, 9445475]; NCOA3 (BIND/BioGRID/HPRD) [PMID 9267036, 9346901, 9445475]; NCOA4 (BioGRID/HPRD) [PMID 9892017]; NFATC1 (BioGRID) [PMID 21413932]; NFE2 (BioGRID) [PMID 15572685]; NFE4 (BioGRID/HPRD) [PMID 15273251]; NFYA (IntAct/BioGRID) [PMID 15647279, 16959611]; NFYB (BioGRID) [PMID 15454570]; NFYC (BioGRID) [PMID 15454570]; NKX3-1 (BioGRID) [PMID 17602165].
KAT2B interacts with NOTCH1 (HPRD) [PMID 10747963, 14500836]; NOTCH3 (HPRD) [PMID 11404076]; NPAS2 (BioGRID/HPRD) [PMID 14645221]; NPM1 (BioGRID) [PMID 9445475, 14581481, 17475621]; NR1H3 (BIND/BioGRID) [PMID 15604093]; NR3C2 (BioGRID) [PMID 25707758]; NR4A1 (BioGRID/HPRD) [PMID 12082103]; NRIP1 (HPRD) [PMID 11509661]; ONECUT1 (BioGRID/HPRD) [PMID 10811635]; OPA1 (IntAct) [PMID 24344202]; PARP1 (BioGRID/HPRD) [PMID 19303849, 19470756]; PAX5 (BioGRID) [PMID 28158851]; PDK1 (BioGRID) [PMID 21775285]; PGR (BIND/BioGRID) [PMID 9223281, 16728408]; PLAGL1 (BioGRID) [PMID 18663001]; PML (BioGRID) [PMID 9445475, 14581481, 17475621]; PNMA1 (BIND/BioGRID) [PMID 15604093]; POLR1A (BioGRID) [PMID 23667505]; POLR2A (BioGRID) [PMID 9710619, 18710935]; POPDC2 (BIND) [PMID 15616580]; PPA1 (HPRD) [PMID 19303849]; PPARG (IntAct/BioGRID) [PMID 35140242]; PPP1CC (IntAct) [PMID 21098020]; PRKDC (HPRD) [PMID 19303849]; PTEN (BioGRID) [PMID 16829519].
KAT2B interacts with PTF1A (BioGRID) [PMID 18834332]; PTPRG (BIND) [PMID 15616580]; PXK (BIND) [PMID 15616580]; RAB11A (BIND/BioGRID) [PMID 15604093]; RARA (BioGRID/HPRD) [PMID 9445475, 14581481, 17475621]; RARB (BIND) [PMID 15616580]; RB1 (BIND/IntAct/BioGRID) [PMID 15044952, 19249677]; RBM8A (BioGRID) [PMID 12486002]; RBMS3 (BIND) [PMID 15616580]; RBPJ (BioGRID/HPRD) [PMID 10747963]; RBSN (BIND) [PMID 15616580]; RELA (HPRD) [PMID 12419806]; RPA1 (BioGRID) [PMID 28854355]; RPL23A (BIND) [PMID 15616580]; RPS6KB1 (BioGRID) [PMID 19961954]; RPS6KB2 (BioGRID) [PMID 19961954]; RSF1 (BioGRID) [PMID 27270040]; RUNX2 (BioGRID) [PMID 16613856]; SAT2 (BIND/BioGRID) [PMID 15604093]; SATB1 (BioGRID/HPRD) [PMID 16630892, 22328728]; SCHIP1 (BIND) [PMID 15616580]; SEC61B (HPRD) [PMID 11564863]; SERBP1 (BIND/BioGRID) [PMID 15604093]; SERPINH1 (BioGRID) [PMID 9687513]; SERTAD1 (BioGRID) [PMID 17141982].
KAT2B interacts with SERTAD2 (BioGRID) [PMID 17141982]; SF3B3 (BioGRID/HPRD) [PMID 11564863, 12601814, 31753913, 35271311]; SF3B5 (BioGRID) [PMID 35271311]; SGF29 (IntAct/BioGRID) [PMID 20850016, 24981860, 26186194, 28514442, 31753913, 33961781]; SHQ1 (BIND) [PMID 15616580]; SIAH2 (BioGRID) [PMID 23044042]; SIN3A (IntAct) [PMID 21220424]; SIRT1 (IntAct/BioGRID) [PMID 19188449, 34163012]; SIRT2 (IntAct/BioGRID/HPRD) [PMID 12887892, 30482390]; SIRT7 (BioGRID) [PMID 32404984]; SLC4A1 (BioGRID) [PMID 28042499]; SMAD1 (HPRD) [PMID 14500836]; SMAD2 (BioGRID/HPRD) [PMID 11058129, 15009097, 22995475, 34576109]; SMAD3 (BioGRID/HPRD) [PMID 11058129, 15009097, 15994459, 22995475]; SMAD7 (BioGRID) [PMID 16285943]; SMAD9 (BioGRID) [PMID 15009097]; SMARCA2 (BioGRID) [PMID 21079652]; SMARCB1 (BioGRID) [PMID 9710619]; SP1 (BioGRID) [PMID 15647279, 16050810]; SP7 (IntAct/BioGRID) [PMID 35140242]; SPRED1 (IntAct) [PMID 32814053]; SRCAP (HPRD) [PMID 11581372]; SSR3 (BIND) [PMID 15616580]; STAT3 (BioGRID) [PMID 27297362]; SUPT20H (BioGRID) [PMID 24981860, 31753913, 33961781].
KAT2B interacts with SUPT3H (IntAct/BioGRID/HPRD) [PMID 9674425, 9885574, 10373431, 11564863, 12601814, 18838386 and 2 more]; SUPT7L (BioGRID/HPRD) [PMID 11564863, 24981860, 31753913]; TACC2 (BIND/BioGRID/HPRD) [PMID 14767476]; TACC3 (BioGRID) [PMID 14767476]; TADA1 (IntAct/BioGRID/HPRD) [PMID 11564863, 24981860, 26186194, 28514442, 31753913, 33961781]; TADA2A (IntAct/BioGRID/HPRD) [PMID 9674425, 9885574, 10373431, 24981860, 33961781]; TADA2B (BioGRID) [PMID 24981860, 31753913]; TADA3 (BIND/IntAct/BioGRID/HPRD) [PMID 9674425, 9885574, 10373431, 11564863, 15616580, 18089809 and 5 more]; TAF1 (HPRD) [PMID 11564863]; TAF10 (IntAct/BioGRID/HPRD) [PMID 9674425, 10373431, 11564863, 17643375, 19114550, 24981860 and 1 more]; TAF12 (IntAct/BioGRID/HPRD) [PMID 9674425, 11564863, 12601814, 24981860, 33961781, 35271311]; TAF15 (BioGRID) [PMID 9885574]; TAF1B (BioGRID) [PMID 23667505]; TAF2 (HPRD) [PMID 11564863, 12601814]; TAF4 (HPRD) [PMID 11564863, 12601814]; TAF5 (HPRD) [PMID 11564863, 12601814]; TAF5L (IntAct/BioGRID/HPRD) [PMID 9674425, 9885574, 10373431, 11564863, 12601814, 24981860 and 1 more]; TAF6 (HPRD) [PMID 11564863, 12601814]; TAF6L (IntAct/BioGRID/HPRD) [PMID 9674425, 9885574, 11564863, 12601814, 24981860, 28514442 and 2 more]; TAF7 (HPRD) [PMID 11564863]; TAF9 (IntAct/BioGRID/HPRD) [PMID 9674425, 11564863, 12601814, 24981860, 31753913]; TAF9B (BioGRID) [PMID 24981860, 31753913]; TAL1 (BioGRID/HPRD) [PMID 11118214]; TBP (HPRD) [PMID 11564863]; TCF3 (BioGRID/HPRD) [PMID 12435739, 15507449].
KAT2B interacts with TGFBR2 (BIND) [PMID 15616580]; TM4SF4 (BIND) [PMID 15616580]; TMF1 (BIND/BioGRID) [PMID 15604093]; TOP2B (HPRD) [PMID 19303849]; TOPBP1 (BIND) [PMID 15616580]; TP53 (IntAct/BioGRID/HPRD) [PMID 9744860, 9891054, 10490106, 10891493, 12068014, 12501250 and 9 more]; TP63 (BioGRID) [PMID 15965232, 22575646]; TP73 (BioGRID/HPRD) [PMID 14614455, 18663001]; TREX1 (BIND) [PMID 15616580]; TRIM14 (BioGRID) [PMID 29053956]; TRRAP (BioGRID/HPRD) [PMID 9885574, 10966108, 11509179, 11564863, 12601814, 24981860 and 1 more]; TTF1 (BioGRID/HPRD) [PMID 11250901]; TWIST1 (IntAct/BioGRID/HPRD) [PMID 10025406, 18504427]; UBE2D1 (BioGRID) [PMID 21209460]; UBE2D2 (BioGRID) [PMID 28286521, 33812169]; UBE2D3 (BioGRID) [PMID 21060154]; UBTF (BioGRID) [PMID 23667505]; UHRF1 (BioGRID) [PMID 32726623]; USF1 (IntAct/BioGRID/HPRD) [PMID 19303849]; USP22 (BioGRID) [PMID 24981860, 31753913]; USP27X (BioGRID) [PMID 24981860]; USP51 (BioGRID) [PMID 24981860]; VHL (BIND/BioGRID) [PMID 15616580, 16678111, 24112038]; WDR37 (BioGRID) [PMID 24981860]; WDR5 (IntAct/BioGRID) [PMID 18838386, 26186194, 28514442, 33961781].
KAT2B interacts with XBP1 (BioGRID) [PMID 25426559]; XRCC5 (HPRD) [PMID 19303849]; XRCC6 (BioGRID/HPRD) [PMID 15023334, 19303849]; YEATS2 (BioGRID) [PMID 18838386, 24981860, 31753913]; YY1 (IntAct/BioGRID) [PMID 11486036, 35140242]; ZBTB5 (BioGRID) [PMID 33051058]; ZNF521 (BioGRID) [PMID 28158851]; ZZZ3 (BioGRID) [PMID 24981860, 31753913].
KAT2B is affected by zinc atom (IntAct) [PMID 11564863, 14681455, 15115762, 18206972, 18250150, 18936164 and 8 more].
KAT2B is in a complex with ATXN7 (IntAct) [PMID 11564863, 14681455, 15115762, 18206972, 18250150, 18936164 and 8 more]; ATXN7L3 (IntAct) [PMID 11564863, 14681455, 15115762, 18206972, 18250150, 18936164 and 8 more]; CAMK2D (CORUM) [PMID 15607978]; CCNC (CORUM) [PMID 9710619]; CDK8 (CORUM) [PMID 9710619]; CREBBP (CORUM) [PMID 9267036, 9659901, 9710619, 15607978]; DR1 (IntAct) [PMID 14681455, 18838386, 19103755, 19936620, 20562830, 22055187 and 1 more]; ENY2 (IntAct) [PMID 11564863, 14681455, 15115762, 18206972, 18250150, 18936164 and 8 more]; EP300 (CORUM) [PMID 9267036, 16332960]; ERCC3 (CORUM) [PMID 9710619]; FOXO3 (CORUM) [PMID 14976264]; GTF2B (CORUM) [PMID 9710619]; GTF2F1 (CORUM) [PMID 9710619]; GTF2H3 (CORUM) [PMID 9710619]; H3C1 (CORUM) [PMID 15607978]; H3C10 (CORUM) [PMID 15607978]; H3C11 (CORUM) [PMID 15607978]; H3C12 (CORUM) [PMID 15607978]; H3C2 (CORUM) [PMID 15607978]; H3C3 (CORUM) [PMID 15607978]; H3C4 (CORUM) [PMID 15607978]; H3C6 (CORUM) [PMID 15607978]; H3C7 (CORUM) [PMID 15607978]; H3C8 (CORUM) [PMID 15607978]; H4C1 (CORUM) [PMID 15607978].
KAT2B is in a complex with H4C11 (CORUM) [PMID 15607978]; H4C12 (CORUM) [PMID 15607978]; H4C13 (CORUM) [PMID 15607978]; H4C14 (CORUM) [PMID 15607978]; H4C15 (CORUM) [PMID 15607978]; H4C16 (CORUM) [PMID 15607978]; H4C2 (CORUM) [PMID 15607978]; H4C3 (CORUM) [PMID 15607978]; H4C4 (CORUM) [PMID 15607978]; H4C5 (CORUM) [PMID 15607978]; H4C6 (CORUM) [PMID 15607978]; H4C8 (CORUM) [PMID 15607978]; H4C9 (CORUM) [PMID 15607978]; HES1 (CORUM) [PMID 15607978]; KAT14 (IntAct) [PMID 14681455, 18838386, 19103755, 19936620, 20562830, 22055187 and 1 more]; KIF11 (CORUM) [PMID 17707232]; MBIP (IntAct) [PMID 14681455, 18838386, 19103755, 19936620, 20562830, 22055187 and 1 more]; MED21 (CORUM) [PMID 9710619]; MYOD1 (CORUM) [PMID 9659901]; MYSM1 (CORUM) [PMID 17707232]; NCOA3 (CORUM) [PMID 9267036]; NONO (CORUM) [PMID 15607978]; PARP1 (CORUM) [PMID 15607978]; POLR2A (CORUM) [PMID 9710619, 15607978]; SF3B3 (IntAct) [PMID 11564863, 14681455, 15115762, 18206972, 18250150, 18936164 and 8 more].
KAT2B is in a complex with SF3B5 (IntAct) [PMID 11564863, 14681455, 15115762, 18206972, 18250150, 18936164 and 8 more]; SGF29 (IntAct) [PMID 11564863, 14681455, 15115762, 18206972, 18250150, 18838386 and 14 more]; SMARCA2 (CORUM) [PMID 9710619]; SMARCA4 (CORUM) [PMID 9710619]; SMARCB1 (CORUM) [PMID 9710619]; SRC (CORUM) [PMID 15607978]; SUPT20H (IntAct) [PMID 11564863, 14681455, 15115762, 18206972, 18250150, 18936164 and 8 more]; SUPT3H (IntAct/CORUM) [PMID 9674425, 9880483, 9885574, 10637607, 11564863, 14681455 and 13 more]; SUPT7L (IntAct) [PMID 11564863, 14681455, 15115762, 18206972, 18250150, 18936164 and 8 more]; TACC2 (CORUM) [PMID 14767476]; TACC3 (CORUM) [PMID 14767476]; TADA1 (IntAct) [PMID 11564863, 14681455, 15115762, 18206972, 18250150, 18936164 and 8 more]; TADA2A (IntAct/CORUM) [PMID 9674425, 9880483, 9885574, 10637607, 14681455, 17694077 and 6 more]; TADA2B (IntAct) [PMID 11564863, 14681455, 15115762, 18206972, 18250150, 18936164 and 8 more]; TADA3 (IntAct/CORUM) [PMID 9674425, 9880483, 9885574, 10637607, 11564863, 14681455 and 19 more]; TAF10 (IntAct/CORUM) [PMID 9674425, 9880483, 9885574, 10637607, 11564863, 14681455 and 13 more]; TAF12 (IntAct/CORUM) [PMID 9674425, 9880483, 9885574, 10637607, 11564863, 14681455 and 13 more]; TAF5L (IntAct/CORUM) [PMID 9674425, 9880483, 9885574, 10637607, 11564863, 14681455 and 13 more]; TAF6L (IntAct/CORUM) [PMID 9674425, 9880483, 9885574, 10637607, 11564863, 14681455 and 13 more]; TAF9 (IntAct/CORUM) [PMID 9674425, 9880483, 9885574, 10637607, 11564863, 14681455 and 13 more]; TBX5 (CORUM) [PMID 16332960]; TRRAP (IntAct/CORUM) [PMID 9674425, 9880483, 9885574, 10637607, 11564863, 14681455 and 13 more]; USP22 (IntAct) [PMID 11564863, 14681455, 15115762, 18206972, 18250150, 18936164 and 8 more]; WDR5 (IntAct) [PMID 14681455, 18838386, 19103755, 19936620, 20562830, 22055187 and 1 more]; WWTR1 (CORUM) [PMID 16332960].
KAT2B is in a complex with YEATS2 (IntAct) [PMID 14681455, 18838386, 19103755, 19936620, 20562830, 22055187 and 1 more]; ZZZ3 (IntAct) [PMID 14681455, 18838386, 19103755, 19936620, 20562830, 22055187 and 1 more].